Organism: Homo sapiens
Source: Harmonizome dataset HMDB Metabolites of Enzymes
Set type: metabolite
Association: protein-metabolite associations by manual literature curation
Measurement: association by literature curation

Genes (34):
APOA1, APOA4, APOA5, APOB, APOC3, APOE, CD36, CEL, CES1, CETP, CPT1A, CPT1B, CPT2, DGAT1, DGAT2, LIPA, LIPC, LIPE, LIPF, LIPG, LPL, MGLL, MOGAT1, MOGAT2, MOGAT3,
MTTP, P4HB, PLB1, PNLIP, PNLIPRP1, PNLIPRP2, PNPLA3, PNPLA4, SLC27A1

Gene set: TG(24:1(15Z)/18:3(6Z,9Z,12Z)/22:5(4Z,7Z,10Z,13Z,16Z))
Link: http://www.hmdb.ca/metabolites/HMDB52181
